ORPHENADRINE CITRATE
Homo sapiens, Harmonizome dataset DGIdb Drug Targets 2026

Link: https://dgidb.org/results?searchType=drug&searchTerms=ORPHENADRINE CITRATE
Set type: drug
Association: protein-drug associations by data aggregation and curation
Measurement: association by data aggregation

Genes (21):
- GRIN3B (glutamate ionotropic receptor NMDA type subunit 3B)
- GRIN3A (glutamate ionotropic receptor NMDA type subunit 3A)
- GRIN1 (glutamate ionotropic receptor NMDA type subunit 1)
- GRIN2D (glutamate ionotropic receptor NMDA type subunit 2D)
- SCN7A (sodium voltage-gated channel alpha subunit 7)
- GRIN2C (glutamate ionotropic receptor NMDA type subunit 2C)
- SCN11A (sodium voltage-gated channel alpha subunit 11)
- GRIN2A (glutamate ionotropic receptor NMDA type subunit 2A)
- SCN3A (sodium voltage-gated channel alpha subunit 3)
- SCN4A (sodium voltage-gated channel alpha subunit 4)
- SCN2A (sodium voltage-gated channel alpha subunit 2)
- SCN8A (sodium voltage-gated channel alpha subunit 8)
- SCN1A (sodium voltage-gated channel alpha subunit 1)
- GRIN2B (glutamate ionotropic receptor NMDA type subunit 2B)
- SCN10A (sodium voltage-gated channel alpha subunit 10)
- SCN9A (sodium voltage-gated channel alpha subunit 9)
- SCN5A (sodium voltage-gated channel alpha subunit 5)
- SLC6A2 (solute carrier family 6 member 2)
- HRH1 (histamine receptor H1)
- KDM4A (lysine demethylase 4A)
- EHMT2 (euchromatic histone lysine methyltransferase 2)
